intrinsic apoptotic signaling pathway
Homo sapiens, Harmonizome dataset GO Biological Process Annotations 2015

A series of molecular signals in which an intracellular signal is conveyed to trigger the apoptotic death of a cell. The pathway starts with reception of an intracellular signal (e.g. DNA damage, endoplasmic reticulum stress, oxidative stress etc.), and ends when the execution phase of apoptosis is triggered. The intrinsic apoptotic signaling pathway is crucially regulated by permeabilization of the mitochondrial outer membrane (MOMP). (Gene Ontology, GO_0097193)

Link: http://amigo.geneontology.org/amigo/term/GO:0097193
Set type: biological process

Genes (168):
ABL1, AEN, AIFM1, AKT1, APAF1, ARL6IP5, ATF4, ATM, ATP2A1, BAD, BAG6, BAK1, BAX, BCL2, BCL2A1, BCL2L1, BCL2L10, BCL2L11, BCL2L2, BCL3, BID, BMF, BNIP3, BOK, BRCA1,
BRCA2, BRSK2, CASP12, CASP14, CASP2, CASP3, CASP4, CASP7, CASP8, CASP9, CD24, CDIP1, CDKN1A, CHAC1, CHEK2, CIDEB, COA8, CRIP1, CUL1, CUL2, CUL3, CUL4A, CUL5, CYCS, CYP1B1,
DAB2IP, DDIT3, DDIT4, DDX3X, DDX5, DIABLO, DNAJC10, DYNLL1, DYNLL2, DYRK2, E2F1, E2F2, EDA2R, EI24, EIF2AK3, EP300, EPHA2, ERCC6, ERN1, ERN2, ERO1A, FHIT, FNIP2, GPX1, GZMB,
HIC1, HINT1, HIPK1, HIPK2, HMOX1, HRAS, HTRA2, IER3, IFI16, IKBKE, ITPR1, JAK2, JMY, LGALS12, MAEL, MAP3K5, MAPK8, MBD4, MCL1, MELK, MLH1, MLLT11, MOAP1, MSH2, MSH6,
MYBBP1A, NBN, NFATC4, NMT1, NUPR1, PDCD10, PDK1, PDK2, PERP, PGAP2, PHLDA3, PIK3R1, PMAIP1, PML, POLB, PPM1F, PPP1R13B, PPP3CC, PPP3R1, PRKCA, PRKCD, PRKDC, PRODH, PYCARD, RNF7,
RPS27L, RRP8, SART1, SCN2A, SELENOK, SFN, SGPP1, SHISA5, SIRT1, SNW1, SOD2, ST20, STK11, STK24, STK25, TFDP1, TMBIM6, TMEM109, TNF, TNFRSF10B, TNFRSF1A, TNFRSF1B, TOPORS, TP53, TP53BP2,
TP63, TP73, TRAF2, TRIB3, UACA, UBE2K, USP28, WWOX, XIAP, XPA, YWHAB, YWHAE, YWHAG, YWHAH, YWHAQ, YWHAZ, ZNF385B, ZNF622
